# carnosine metabolic process

Organism: Sus scrofa
Source: Gene Ontology annotations
Aspect: biological process
Evidence codes: IBA biological aspect of ancestor; IEA electronic annotation

The chemical reactions and pathways involving the dipeptide beta-alanyl-L-histidine (carnosine).

Genes annotated directly (1):
- CARNMT1 (carnosine N-methyltransferase 1): involved in, IBA; IEA

Further genes annotated to more specific terms (1):
- CARNS1 (carnosine synthase 1)

Identifier: GO:0035498
Synonyms: carnosine metabolism
Parent terms: is a amino acid metabolic process; is a carboxylic acid metabolic process
Child terms with annotated genes: carnosine biosynthetic process (1)
